# N-benzyl-2-methylfuran-3-carboxamide

Organism: Homo sapiens
Source: Probes & Drugs

Targets (4):
- CYP3A4 (cytochrome P450 family 3 subfamily A member 4): biochemical pActivity 4.8
- CYP2C9 (cytochrome P450 family 2 subfamily C member 9): biochemical pActivity 4.85
- TGR: biochemical pActivity 4.4
- CYP2C19 (cytochrome P450 family 2 subfamily C member 19): biochemical pActivity 4.85
